Relations of Homo sapiens USP28 in curated interaction databases, through Pathway Commons

USP28 interacts with ANOS1 (BioGRID) [PMID 33961781]; APEX1 (BioGRID) [PMID 28986522]; APPBP2 (BioGRID) [PMID 33961781]; AQR (IntAct/BioGRID) [PMID 19615732]; AR (BioGRID) [PMID 33640491]; ATM (BioGRID) [PMID 31938050]; ATXN3L (BioGRID) [PMID 22626734]; AURKA (BioGRID) [PMID 33669244]; BAP1 (BioGRID) [PMID 22626734]; BRAF (BioGRID) [PMID 33961781]; BRCA1 (IntAct/BioGRID) [PMID 34591612]; BRD4 (BioGRID) [PMID 32416067]; BRF1 (BioGRID) [PMID 30413534]; CCDC138 (BioGRID) [PMID 33961781]; CD44 (BioGRID) [PMID 30635654]; CDC73 (BioGRID) [PMID 35742816]; CEP44 (BioGRID) [PMID 33961781]; CFTR (IntAct) [PMID 35156780]; CIT (BioGRID) [PMID 22939629]; CLSPN (BioGRID/HPRD) [PMID 16901786]; COMTD1 (IntAct/BioGRID) [PMID 26186194, 28514442, 33961781]; DYNLL1 (BioGRID) [PMID 33961781]; DYNLL2 (BioGRID) [PMID 33961781]; ELAVL1 (BioGRID) [PMID 19322201]; ESPL1 (BioGRID) [PMID 22626734].
USP28 interacts with FBXW7 (BioGRID) [PMID 17558397]; FOXK1 (IntAct/BioGRID) [PMID 25609649]; GPR17 (BioGRID) [PMID 33961781]; GUCY1B1 (BioGRID) [PMID 33961781]; H2AP (BioGRID) [PMID 33961781]; HAUS5 (BioGRID) [PMID 33961781]; HIF1A (BioGRID) [PMID 30622440]; JOSD1 (BioGRID) [PMID 22626734]; KDM1A (BioGRID) [PMID 24075993, 31833203]; KIAA1549 (BioGRID) [PMID 33961781]; KLHL2 (IntAct/BioGRID) [PMID 28514442, 31938050, 33961781]; LIN28A (BioGRID) [PMID 30543854]; MAP3K1 (BioGRID) [PMID 25260751]; MAVS (BioGRID) [PMID 30410068]; MDC1 (BioGRID/HPRD) [PMID 16901786]; MRPS7 (IntAct/BioGRID) [PMID 28514442, 33961781]; MSGN1 (BioGRID) [PMID 33961781]; MTNR1A (IntAct/BioGRID) [PMID 26514267]; MYC (BioGRID) [PMID 17558397, 17873522, 23389829, 25716680, 28515325, 36424410 and 1 more]; NAA40 (BioGRID) [PMID 33916271]; NSMCE2 (BioGRID) [PMID 25359778]; NUMA1 (BioGRID) [PMID 34962618]; NUP50 (BioGRID) [PMID 34079125]; OFD1 (BioGRID) [PMID 33961781]; OTUB1 (BioGRID) [PMID 22626734].
USP28 interacts with OTUB2 (BioGRID) [PMID 22626734]; PAFAH2 (BioGRID) [PMID 33961781]; PCM1 (BioGRID) [PMID 33961781]; PCNA (IntAct) [PMID 26030842]; PFAS (BioGRID) [PMID 22939629]; PIK3C3 (BioGRID) [PMID 32453962]; PIM1 (BioGRID) [PMID 35326457]; PIM2 (BioGRID) [PMID 35326457]; PJA1 (BioGRID) [PMID 22626734]; PLA2G2A (BioGRID) [PMID 22118674]; PPP1CA (IntAct) [PMID 25593058]; PRKD1 (BioGRID) [PMID 24623306]; PRKN (BioGRID) [PMID 35509820]; RB1CC1 (BioGRID) [PMID 34226595]; RCHY1 (BioGRID) [PMID 23449389]; RET (BioGRID) [PMID 33961781]; RFFL (BioGRID) [PMID 22626734]; RPL35A (BioGRID) [PMID 33961781]; SENP1 (BioGRID) [PMID 30622440]; SENP2 (IntAct/BioGRID) [PMID 28514442, 33961781]; SENP8 (BioGRID) [PMID 22626734]; SPPL2B (IntAct/BioGRID) [PMID 28514442, 33961781]; ST6GAL1 (IntAct/BioGRID) [PMID 28514442, 33961781]; STAM (BioGRID) [PMID 22626734]; STAMBP (BioGRID) [PMID 22626734].
USP28 interacts with STAT3 (BioGRID) [PMID 30881015, 36442624]; SUMO2 (IntAct/BioGRID) [PMID 19615732, 26268556]; TCF7L2 (BioGRID) [PMID 35880246]; TEDC1 (BioGRID) [PMID 33961781]; TERF2IP (BioGRID) [PMID 34079125]; TIPARP (BioGRID) [PMID 35439318]; TLK2 (IntAct) [PMID 33323470]; TP53 (IntAct/BioGRID) [PMID 22653443, 27371829]; TP53BP1 (IntAct/BioGRID/HPRD) [PMID 16901786, 19615732, 27546791, 29656893, 33606978]; TP63 (BioGRID) [PMID 32128997]; TRIM23 (BioGRID) [PMID 33961781]; TRIM55 (BioGRID) [PMID 22626734]; TRIM63 (BioGRID) [PMID 22626734]; TTC3 (IntAct) [PMID 35914814]; TWF1 (BioGRID) [PMID 22939629]; UBA1 (IntAct) [PMID 25260751]; UBC (BioGRID) [PMID 22626734, 25359778, 26268556, 29131570, 29576527, 30926242 and 3 more]; UBE2N (IntAct) [PMID 25260751]; UBE2V1 (IntAct) [PMID 25260751]; UCHL1 (BioGRID) [PMID 22626734]; UCHL3 (BioGRID) [PMID 22626734]; UCHL5 (BioGRID) [PMID 22626734]; UCK1 (BioGRID) [PMID 31938050]; USO1 (BioGRID) [PMID 22939629]; USP14 (BioGRID) [PMID 22626734].
USP28 interacts with USP15 (BioGRID) [PMID 22626734]; USP20 (BioGRID) [PMID 22626734]; USP21 (BioGRID) [PMID 22626734]; USP25 (IntAct/BioGRID) [PMID 19615732, 28514442, 33961781]; USP33 (BioGRID) [PMID 22626734]; USP4 (BioGRID) [PMID 22626734]; USP5 (BioGRID) [PMID 22626734]; USP51 (BioGRID) [PMID 22626734]; USP7 (BioGRID) [PMID 22626734]; USP8 (BioGRID) [PMID 22626734]; ZC3H4 (BioGRID) [PMID 22939629]; ZCCHC8 (BioGRID) [PMID 22939629]; ZNF304 (BioGRID) [PMID 24623306]; ZRANB1 (BioGRID) [PMID 35944360].